Factor: MBD3 (methyl-CpG binding domain protein 3)
Organism: Homo sapiens
Source: ChIP-Atlas target genes
Method: ChIP-seq peaks within 1 kb of the transcription start site, averaged over public experiments; at most 1,000 genes are listed

Genes ranked by mean peak score (1000):
TDRD7, GSN, RAB14, ZNF555, KCTD18, POLR2J3, FBRS, MRI1, ITGB3BP, EFCAB7, SEC24B, GBA1, CAMTA1, ZNF77, SLC9D1, DCUN1D2, MTF2, POLR3H, HIBADH, P4HA1, SLC35A4, APBB3, TXLNA, RNF187, TEAD1,
TTLL4, GTF2H2, NEIL3, MMAA, GLI4, RGPD8, RGPD5, RGPD6, PSEN2, FRA10AC1, KIAA1586, GTF2H2C, GTF2H2C_2, PSMD6, MTRNR2L2, DNAJC5, NOTCH2NLB, MTDH, MTRNR2L8, TIMM17A, ANKRD31, JUND, COMMD2, NOTCH2, HNRNPH1,
NOTCH2NLA, FAM227B, DTWD1, PAXBP1, INTS12, GSTCD, LRRC37A3, HUS1, SMIM30, ASF1A, NOTCH2NLC, YTHDF2, PGAM5, GOLGA7, IFT46, SEC31A, STX16, CERCAM, USP32, THAP9, STX6, SSBP1, FAM117B, DPY19L4, SERPINB6,
CCND1, MED23, DNPEP, CDC73, VPS9D1, BNIP1, SUN2, NUF2, ARHGDIA, EIF2D, RGL1, MRPL44, TBC1D30, GNS, SLC44A1, FRMD8, DCP1A, PEX3, ADAT2, WDR11, NME1-NME2, NME1, ZNF316, RPAP3, KXD1,
RING1, PALM2AKAP2, TSEN15, CDT1, THEM4, GTF3C3, CCDC88A, SF3A3, IFT56, ZNG1E, CALR, SPATC1L, RRP15, RBBP5, FBXO48, APLF, ARPC5, GTF2IRD2B, INTS5, PIP5K1A, EBAG9, ZNF57, NFIB, CASC3, MRPS31,
SLC71A1, USP54, PRPF18, SOD2, BLOC1S5, UTP3, EIF4ENIF1, INO80C, NDUFS7, HMGB1, JADE1, CTNNB1, RTN4, MTHFD2L, TMEM248, PIKFYVE, PSMD9, HPD, RCOR3, PPIP5K2, GIN1, AGK, TBC1D13, ZNF391, CHD1L,
ZNG1C, PCDH9, UBE2I, NBN, TMEM170B, STX18, PIEZO1, MTR, FBXO4, ATP5F1E, ZNF341, C6orf89, DAB1, WDR36, LRRC59, AARS2, ZNF212, USPL1, ZNG1F, BACC1, DRC8, DRG2, D2HGDH, MRPS33, FAM50B,
ATF6, ATR, SDE2, PARP2, ZCCHC4, PELI2, ZNF398, TATDN3, NSL1, PFDN4, WTAP, SMARCD2, TBPL1, MIS18BP1, ENOSF1, NBPF1, PRSS27, ASPSCR1, KDM5B, UBE2N, TIPARP, PRKAG2, KLHL20, RGPD1, MTIF2,
CAPN7, STEAP2, TSLIG3A, MRPS14, KCTD3, OMA1, PRRC2B, ZNF579, MKRN2, COX16, TOP3B, PLS1, ANKRD40, PAFAH2, GATAD2A, CTCF, CCDC107, ZSCAN30, PLEKHM3, DYNC2I1, SMIM12, ARHGEF12, SLC24A1, INTS14, ZC3H6,
ZNF786, FRMD3, DCLRE1B, AP4B1, ZMPSTE24, DSCC1, CEP83, NCOA3, RPRD1A, DSTYK, TEX14, RAD51C, SAR1B, NR1H2, PRKACB, PRKAB2, SLC25A24, B4GALT7, TRAPPC5, CYREN, ZC3HC1, GAA, ABCB10, ANKRD36C, ATAD3A,
IL18R1, RPS7, RBM28, TOX4, RAB2B, DHX40, SEC13, DIAPH1, COPS7B, RAPGEF6, ZER1, DCAF10, MNAT1, PRMT2, SNX8, NADK2, UBE2L3, ADAMTS17, SPART, BRIP1, NDUFC2-KCTD14, NDUFC2, SCAND1, NSUN4, MRPL3,
NOC3L, YJU2, HIKESHI, RPL27, ACTR10, DMAP1, WDR70, SLC22A23, TMEM222, RUVBL1, C18orf21, ALAD, SGK3, RGPD2, AAR2, DHX36, ZKSCAN3, TCAF2, RSAD1, APPBP2, MBD3, ASB6, SRFBP1, CCNC, TXNDC9,
BRK1, FBXW8, ASAH1, ANTXR1, AEBP2, CAPS2, TACO1, HIF1AN, RABGGTA, MRPS23, TTC4, BRAF, SLC39A3, QKI, DDX41, ZNF76, UTP11, RUVBL2, GYS1, ZMYM4, PXMP4, FRG1, TMEM161B, ESYT2, TOR1AIP1,
MIOS, AJUBA, ALG10B, NEURL2, CTSA, KDM1A, DEK, TBC1D19, NDUFB7, BBS9, COG2, RHEB, CAND1, TEX19, EIF5B, COX20, ZSCAN9, ASXL1, SLC39A13, VTA1, NMBR, LZTS3, EIF3C, DDX59, C1orf53,
BEND3, THAP10, LRRC49, CYB561D1, TMEM242, PARP1, KHDRBS1, HNRNPA1L2, MISO1, BBS1, CLTC, AXDND1, TSFM, RBM45, KLF3, SETDB1, ZNF609, EDC4, YBEY, GPAM, CERS6, KRR1, OTUD7B, SLX9, HIPK1,
DHRS13, USP4, KMT5B, GFM1, PTEN, PIP4P2, KLLN, RABGAP1L, DZIP3, CIP2A, TGDS, NUP54, MDM4, RWDD1, ALG10, THOC5, KMT2C, SEC22B, SNRPE, CBLB, EEFSEC, CREM, HINT3, MCM10, DDX18,
ADPGK, TUBA1A, RWDD3, FBXO34, DEPTOR, TBC1D4, RGL2, CATSPERE, MCM3AP, RABEP1, NDUFA12, MRPL16, RBM23, PHOSPHO2, METTL9, CFAP210, OSBPL9, PIGC, CREG1, ATP5MJ, RNF19A, TRAP1, NOL11, MAP2, AMZ2,
HIBCH, SSBP2, GLIPR1L2, FOXJ3, CUL9, ABT1, ZNF217, TLR5, REXO4, STARD4, PPP6R1, YARS1, S100PBP, RGS9, CHD8, XPC, WDR27, LSM3, C6orf120, MRPL1, ATPAF1, S100A13, NRAS, KLHL32, ACBD6,
ZBTB40, TESMIN, NR2C1, GRAMD1C, ZNF629, SAAL1, MIPOL1, USP15, STX4, GTF2H4, TUT1, MTERF1, PYROXD1, NDUFAF4, GTPBP8, ZBTB45, NECAP2, VPS37B, ZNF746, RTF2, PSMG3, EPB41L2, MRPS18C, KLHL12, HELQ,
YAE1, NDFIP2, PFKM, TVP23B, SLC33A1, TAMM41, CYB5A, ABI2, PPIL1, MRPL40, HIRA, KANSL3, ZSCAN31, GALNT11, TMA16, PPP1R13L, POMP, SRSF11, RTKN, TMEM219, REEP5, MOB4, DDHD2, RBSN, TSC1,
TAF3, LIMK2, GFI1B, RARS1, SIKE1, SAMD13, ACADM, DISC1, EIF3CL, PRPF40B, TSNAX, FNIP2, TRIP4, DNAJC11, SIRT4, RPS3A, PRKCQ, POLR3B, NAB1, ZNF3, ENAH, C2, CSTPP1, DRAP1, C11orf68,
IPO4, KLHDC1, UCHL5, SHQ1, RO60, HAX1, AADAT, NOXA1, HEMK2, NEK2, DUS1L, DCP1B, OSBPL1A, PROS1, NCBP3, INTS15, VPS29, RAD9B, COMMD6, USP30, TMEM9, THOC3, GOSR2, CRYBG1, MAP7,
IQGAP2, ARMH3, RMND1, DCPH1, TPR, ODR4, MRPL38, IMPACT, CFAP69, WDPCP, MED18, MDH1, LMNB1, ANXA5, CEP120, UCHL3, U2SURP, TM2D1, BAZ2B, TRIM16, NSFL1C, SHTN1, LARP1, TPD52L1, KDM3A,
ABCB8, OCEL1, PEX39, RCBTB2, NUCKS1, CCDC77, CALU, TMEM106C, SLC25A40, DBF4, ZNF783, COMMD1, BRWD1, OXSM, NGLY1, DHX8, CABIN1, CSK, TAF13, CA2, SMIM8, HEXIM1, DCTN1, COMMD7, ANAPC5,
TRDMT1, PSTK, PDK2, RASGEF1B, ZSCAN12, BTN3A2, EFHD1, TRNAU1AP, MYCBP2, MRPL17, PCNA, CDS2, ARL8B, SGF29, ZNF397, GBE1, PIGO, NCOR2, CLN5, KAT6A, STX7, DRG1, COIL, SLAIN2, TBC1D23,
SGMS2, LSM5, KPNA5, CIPC, ADPRS, INSIG1, GALK2, ESCO1, AGBL3, SH2B3, RBKS, BABAM2, STAU1, SLC35A3, SPMIP4, SRI, AP1B1, ZRANB2, ZHX3, CLK3, UQCC1, RNF114, KLHL5, TRAK2, TDP2,
STRADB, BRF2, ACOT13, CCZ1B, ATMIN, FAM228B, EEF2K, NCOA7, FGGY, MLST8, EXOC4, UBE2F, SLC10A7, CDC7, ANKRD46, POLR2J, IRF9, CUTC, COX15, CCNH, NUP107, LRWD1, B4GALT6, ALKBH4, AP3S2,
TEX10, SNX16, NSUN6, ADK, FITM2, SKIDA1, SFT2D2, ZNF205, STAT3, HEATR6, STMP1, CDC42BPA, PMPCB, PCBP2, OXR1, NELFB, MATCAP2, ARB2A, RIMBP3B, ELOVL2, APBA1, POLR1G, MTRES1, ABCA5, TM7SF2,
KCTD12, PPM1B, VPS45, RPS8, POLG, BCAS4, RABEPK, PAK1, TARS3, MRPS10, IDUA, DPP8, ZNF165, SEMA3C, MAP3K20, AURKAIP1, STXBP3, SRSF4, RAB11B, LMBRD1, IGSF9, FBXO38, RHOU, UBFD1, PDE4DIP,
EARS2, CHD6, AKR1B1, VPS33A, VGLL4, INTS4, DTWD2, DNAJC13, HACD3, SRP9, PEAK1, HPS6, HMG20A, CCDC14, BCAS2, TRIM45, NVL, MORN4, CZIB, SYPL1, SLC25A44, MAPK1IP1L, TSLIG3B, UEVLD, NBPF15,
SYT1, GLRX2, YKT6, SCNM1, RAD54L2, PXK, LYSMD1, LMNA, KEAP1, C1orf21, ZNF282, TANK, POLR1F, NSA2, GFM2, SPG21, RHOT2, EPRS1, ZNF48, VPS72, PPM1D, TSPAN31, ZNF546, SLC36A1, PYCR2,
PIGM, APRT, SLC25A21, SKAP2, SCARB1, FAM3C, RBFOX2, HERC6, RBM7, C11orf71, XYLB, TMEM170A, MTRF1, DNAJC25-GNG10, DNAJC25, CREBL2, CCDC59, ANKRD12, USP16, THEM6, TCF4, PPP1CC, AMOTL1, TANC2, MAP2K1,
RAD52, AKAP1, TIGD1, POLR1H, NDUFS3, KBTBD4, EIF4E2, DDX50, ALKBH3, TIGD2, CD55, MARCHF7, CFAP54, PCTP, MARCHF4, FBXO25, TTC21B, SNX17, SERF1B, SERF1A, RIMBP3C, PXT1, MTX2, MBIP, KCTD20,
EIF2B4, AHCY, WASHC5, SH3GL1, NSMCE2, NET1, METTL18, FIRRM, CAST, SNX11, PDHB, DNMT3B, ZNF484, SELENOH, NAPEPLD, TRIM37, RRP9, PARP3, OTUD1, PGBD1, NOLC1, ERGIC3, ATG7, ABCD4, ZFP62,
MED4, HPF1, ACOT6, SYNPO2, MITD1, RXYLT1, RNFT1, PTTG1IP, ZC3H15, TCTN3, LSM2, USP33, PPP1CB, JAGN1, SUPT7L, SNRPB2, SMARCD1, SLC4A1AP, ANKRD36, RASL11B, ADSS2, ZBED8L, HEMK1, KIFAP3, DNAJC18,
SPATA18, EXOG, ATP5MC2, SDHAF3, ANGEL1, ACCS, VIRMA, TERF2, ZNF425, VPS8, SRF, OPRD1, HCFC2, GLT8D2, CTNNBL1, SECISBP2L, SEC23A, PTCD1, POLR2D, KLHDC10, HDAC1, GTPBP10, CPSF4, ARRDC2, DESI2,
BFSP1, ANKRD13C, CFL2, CDK14, ARRB1, PRMT9, MICAL3, INKA2, DDX20, TBC1D31, NRL, DCAF11, C15orf40, PDXDC1, MAD2L1BP, B4GALT3, KLHL11, DDX46, MND1, GFPT1, CUL7, CSDE1, CELF1, RUFY2, ELMOD2,
PYURF, PIGY, HERC3, DUSP12, ABCC6, CDC5L, SF3B6, ARL14EP, PAM, JOSD2, CASP7, GORASP2, POLDIP3, CRB1, ANKRD52, SAMD8, PTGS2, MTMR14, MRPL55, CCDC174, SYT17, RPS19, RBM17, MECR, ZKSCAN4,
SLC38A7, SLC1A4, EXD2, DMAC2, CBLL1, SENP1, ZNF620, SCAPER, E2F6, ZNRF1, TSPAN13, RPS12, RAB18, NRXN2, TCF12, NUDT4B, INO80B, HEATR1, GSTK1, EXO1, CCDC146, SIRT6, ANKRD24, OPN3, CHML,
SMN2, SMN1, MED13, ZFYVE16, PTCD2, MRPS27, HSPE1-MOB4, HSPE1, HSPD1, GPAT4, FRS2, NME6, NDUFAF1, DHDDS, CDK5RAP1, BOLA3, NDUFAF6, FADS2, DNTTIP2, PPFIBP2, LRRC40, TPGS2, BCL7C, ABL1, ZSCAN26
